Organism: Homo sapiens
Source: Harmonizome dataset COSMIC Cell Line Gene Mutation Profiles (part 1 of 2)
Set type: cell line
Association: gene-cell line associations by mutation of gene in cell line
Measurement: gene mutation by data aggregation

Genes (4783):
PPP1R26, LARP6, C1QTNF2, NLRP6, FOXN3, IQCC, LRP1, PCDHA11, AHDC1, C3, ALG1L1P, IL4R, NVL, NOSTRIN, DGAT1, ZCCHC4, COG8, LEMD1, CTDSPL2, FAT2, CPS1, USP19, SLC39A8, SYNRG, TBC1D15,
CAMSAP1, FKBP11, YTHDC2, ELMO3, SLC22A10, MICALL2, SMG5, TRPV4, PDPR, ANKH, NLK, ABCC11, ZHX1, SPECC1, TOMM70, UBE2C, PTPN2, TRIM27, ASXL3, CDADC1, CCDC180, PTPN1, AQP7, CILP, GINS3,
RALGAPB, UNK, ASB4, SARDH, HDAC9, RBM5, AKAP8, SEMA4F, SCN1A, CALM1, SARS2, LAMB3, SEMA6D, LPAR1, SACK1D, ZBTB2, TP53BP2, KIF26A, ZNF678, ZNF564, MAN1A1, TRPV1, FADS1, SUPT4H1, ADAMTSL5,
SEZ6L2, CHAF1B, INTS2, GPC1, ABCA13, CILP2, SPG11, COL26A1, PMS2P1, C2CD3, NAV3, CD109, LTBP3, OSBPL9, KCNJ12, AMZ2, CHST11, PCDHB7, VRTN, OR6C70, DECR1, NUP210, NOTUM, PLEKHA4, VWA5B2,
PIK3C2B, MIER2, WDR55, MAP3K1, OR52W1, ENPP7, HOXB3, FAM135B, GLG1, B3GNT7, OSCAR, ZKSCAN7, SPTBN1, CRIPTO, GJA9, TRIM56, REG3G, DENND2D, XPNPEP2, SLC9C2, OR1L3, RPL7, SLC25A26, PAXIP1, KRT73,
ZNF184, HS3ST3B1, CAPN3, IPO8, KIF7, IGBP1, IKZF5, PAN2, PCDHGC4, SERPINB6, ANKRD11, ABT1, GBA1LP, CETN3, PLEKHN1, KRTAP12-2, ZNF57, SKI, FLRT1, METTL2B, AEN, FREM1, CTR9, STEAP1, B3GALNT1,
ITIH5, ERH, RNF44, ECE1, CDH23, ARAP2, PAEP, ZWILCH, PSPC1, BICRAL, TSN, RTL1, DCAF1, STRADB, BCL10, NIBAN2, ERICH6, ZNF618, KCNC3, MAP6D1, ATP6V0A1, TMEM175, HIVEP3, CACNA1H, YY1,
ULK2, SEC22C, SAGE1, FOXO3, TMEM220, SPATC1, ACOT7, QSOX1, RGS10, DHODH, CYP27A1, RTN4RL2, SYNE2, CFAP53, OR4D11, POTEJ, ERRFI1, TAGAP, ZBTB40, PELO, PTK2B, MSRB1, SETBP1, TMIGD2, LGR5,
TLR9, CLEC4A, HOXB9, BBS1, SEPTIN1, PADI2, KCNJ6, PTK7, TTC39B, CELSR3, RFX5, ZMYM5, ZNF223, WNT16, LRPPRC, DDX11, KIAA1549, ZNF608, SERGEF, ZNRF3, FOXH1, EPPK1, HDAC4, CDH11, TAS1R1,
PRRC2C, ASIC4, DLX1, IFT74, MKX, CASQ2, CGAS, DRC7, JAK2, ATP1A2, GINS2, OR52B6, NUP205, ZNF665, AGO3, USP31, FLT1, CBX7, SIRT5, CDK5RAP1, KIF27, UACA, CDC42BPG, TMC2, MEFV,
LCLAT1, KNG1, DENND2B, PLEC, MGAM, RAC1, IL33R, TNKS, PLXNA1, GLIPR1L1, PYCR1, ZSWIM6, CPNE6, ETV6, SUGP1, TOP3B, NKX2-2, ZBTB7A, CHD7, CDH15, EXOC3, JCAD, VAX2, SPOPL, UNC13C,
MICAL3, NPC1, CCDC63, EEF1G, PCSK2, MBD4, NF2, PGGHG, PI4K2B, COA3, BCL7C, FRG1, LRRC56, IL17RA, DHX9, CCDC82, TRAF4, BCKDK, TSKS, CCDC7, SACK1H, KDM3A, FAM13B, BCAR3, SLC28A1,
CCDC9, GZMA, TUBB6, ZNF181, ADHFE1, WDR38, MTBP, ATP13A3, ZC3H3, PNO1, TTC21A, ARAP3, ARF4, RPS6KA4, FADD, ZNF213, SLC1A5, FKBP15, ZFC3H1, LIPM, CARD10, INF2, SFSWAP, PRICKLE2, CDKL1,
MACROH2A1, FADS6, IDS, PRELID1, XRCC1, SMARCB1, SH2D2A, CST3, TENM2, CDS1, CAPN14, UNC5D, SAV1, UBR5, MRPL27, ARMC7, TMEM70, NOS1, NEK1, CYP4A22, CSAG4, ALAS1, STAB1, DNAH7, MRTFA,
WDR41, SLC22A16, CEMIP, ERN2, WNK1, NCOA3, EDEM3, SLC8B1, SAFB, TMPRSS13, KIFAP3, F5, LARP4B, ULBP2, DRC11, BLTP2, AP4E1, ACVR1C, ZNF507, GLIS1, PTPRK, BTBD8, GABPB1, ABCB9, COG2,
G6PC1, KRTDAP, INTS8, CDC42BPA, ROCK1, SKIC8, TMEM92, DOCK3, CTC1, OR13C4, TNFSF4, DTX2, DOCK6, TELO2, E4F1, JADE1, CRYL1, TCF25, APC2, METTL13, B3GNT4, ATL2, LAMA3, SINHCAF, ATM,
MAP7D1, GALNTL6, ADAMTSL2, NKD1, ERLEC1, KLC1, DOCK11, MAP3K6, NFKBID, TRPT1, TNFSF13, KRTAP19-2, CBX4, TNFRSF1B, B4GALNT4, PLAU, ANTKMT, TINAG, RD3, POLR1A, MOGAT3, HRAS, ABHD4, STK25, OR1F1,
ELK3, MGAT4B, TNKS2, PRMT9, TM4SF4, ELK4, NOB1, FCRL4, ALS2CL, GCC2, CMTM8, MRPL21, ZSCAN21, NIPSNAP3A, TMEM169, CEP44, CLTCL1, GRIK1, KRR1, CATSPER2, COL25A1, DNASE1L3, BOLA1, RBM15, GTSE1,
CCDC102A, PTGS1, PLCH1, NFIB, TRIB2, ADCY9, GADL1, LOXL4, GRK2, ESD, CECR2, CPXM2, KRT32, LOXHD1, ORC6, ZBED4, LAPTM5, STIP1, RUSC1, SERBP1, SLC25A25, MDM4, RSPH1, OR2D3, PNISR,
ZC3H7B, ANKRD62, LIG3, SMAD9, ROGDI, OR51A7, SEMA3B, KMT2C, EFHD1, GGN, REL, GLS, RETREG3, RPGRIP1L, DBR1, DYSF, GOLGA3, OSBPL6, INTS9, SNX16, EEF2K, CRACD, FBXW7, MCM6, RIPK3,
PSD, PTPRO, XAGE3, LYZ, USP24, ZBTB47, ITGAL, STAB2, AXIN2, EPB41, TGFB1, TSR1, ALOX5AP, PRSS50, DVL2, WWP2, ACACA, BRAT1, PTGDR, PLK2, SLC22A15, HCAR2, BCLAF1, THSD4, TNS4,
ZNF98, SUB1, EBF1, KAZN, CD84, DNAH3, GKAP1, DDX21, ZNF813, PCBD2, TTC17, RNF213, VPS13B, ZNF670, ZNF8, LGALS9C, FAM171A1, UMOD, SF3A1, WDR33, CCKAR, ESYT2, NOM1, DNAJC16, FBXL6,
TARBP1, FZD1, EP400, ZBTB1, TMEM115, KCTD13, TRPV5, ZNF154, OR6N2, MON1B, KIF14, SDCBP2, DNAH17, DCP1A, KANK2, ZNF653, ELOVL5, PHIP, HACE1, HEYL, CAPN5, CKAP2L, DENND6A, RNF34, CPXM1,
MNT, POLR2J, STYXL2, TEAD3, RAB40B, ATF4, TTYH3, QPCT, OR2A14, OR10G7, DLX4, GALNT16, CAMTA1, DOCK5, DPYS, SON, AOC3, ZNF7, TTI1, ITGAM, CKAP2, ARHGEF2, GPR12, MAN1B1, DNAJB5,
CENPS, ADAMTSL4, UNC13D, CD19, HERC4, SH2D7, FN1, OMP, DEPDC5, CCDC136, FGD1, ANK3, TNFSF9, PKN1, SERPINA7, ACSL3, TBPL1, POU3F3, ACADM, COL15A1, STAC, B4GALT6, LRFN2, VEGFB, N4BP2,
ZNF780A, ARHGAP33, SLC52A1, CCNF, PTPRZ1, FAM153CP, CCDC144A, MAPKAPK3, SDC3, KLF12, RPS6KA2, RPGRIP1, SH3BP1, SMARCC2, COQ2, GAL3ST2, LRRC15, ZNF382, AXIN1, AKAP3, MICU1, PIGR, KRCC1, CCKBR, RHOV,
PCDH9, PRMT6, RNF148, SLC6A13, CYP4F11, ZNF93, CABP1, ANKRD36C, RNASE12, NDUFV1, MEF2B, ADCYAP1R1, STK38, FHAD1, PTPN13, ACSL6, SLF1, TLX1, KRTAP10-10, UTRN, PCID2, STX17, ASIC1, CA6, ESRRB,
ZNF501, ZNF562, TNFSF11, CPSF4, CTDSP1, CD1C, PIAS4, NEK10, ARHGAP30, MS4A1, CCDC30, IGSF8, MGAT3, ZHX2, DAPK1, ENPP5, CD1D, QSOX2, ATG5, MED23, KAT7, IL12RB1, TRMT1, REST, PLCB2,
NSMCE1, PHF20L1, ADAMTS7, EPS8L1, SF3B4, GJB4, TRIM36, UBR3, GPR4, CACNA1B, ERCC4, MFAP3L, ZFYVE9, DRC4, ATP7B, MXI1, TDRD9, SF1, ELF4, MRPS35, GANAB, SPHKAP, PTPN3, FAM131B, TANC1,
PGBD2, SPO11, NSF, ACE, SMURF2, NEO1, ALX3, SLC17A6, NUP42, STK36, BBX, TIFA, RINL, TLCD4, GLE1, TAF9, TFCP2, EIF5, PLCG2, GARIN1B, RHOF, OTUD4P1, SMCHD1, PTPRT, ZSWIM1,
KCNJ8, POTEC, CTBP1, KLHL9, C1GALT1, EPS15, PHLDB1, PGR, WDR75, BRD1, BRD3, SNAPC1, LZTR1, EEF1D, FDXR, NOS3, MAP2K7, KDM4B, PARP10, GPAT2, TRIM52, TRIM46, MELTF, OR2M3, ANKS3,
DLG1, WNK4, DDX19B, GVQW1, MAN1C1, ZNF705G, LAMA4, TM7SF3, LARS1, CACHD1, USP53, TAF6, ATP10A, ARHGAP5, NCKAP1L, FANCF, IQUB, TAPT1, FAM151A, CNIH4, PDX1, CPA6, UBTF, PTBP1, CIZ1,
MUC16, ZNF257, KIF11, SH3RF3, PAX2, SETDB1, ANO9, ETV5, ROS1, SLC16A2, CLEC3A, PRRT2, TRNT1, TLX2, DNAAF4, CTTNBP2, FAT1, COL3A1, CNTLN, PCDHA7, ZNF594, TMTC1, ASB3, OCIAD1, AKR1C3,
SHQ1, TPMT, MVK, ADGRG7, PRKACA, METRNL, TBC1D12, TIE1, PLXNB1, KRTAP12-3, OSGIN1, CENPO, IFI44, EBPL, EOMES, VWDE, KL, USP6NL, RNF113A, LPL, HSPA12B, NUP98, LTB4R2, SLC34A1, ZNF445,
ZNHIT6, GRID1, EXOC5, PTGFR, SNAP91, SHROOM2, AGL, GLB1L, WDR17, JPH3, CCDC12, NUP50, NEDD4L, KIAA0753, SLC25A48, SH2D3C, LYSMD1, CIAO3, ZFHX4, TIMP3, PLPP5, H3-4, ADD2, TAAR2, POLE2,
FARSB, PRRC2A, IFT172, KNL1, CYB561D1, CNTNAP1, ADAT1, ETF1, ALMS1, BBS2, CD22, MCM10, GLIPR2, RNF31, BMP1, TRAM1, SOCS5, AMMECR1L, CSF2RB, NAA25, NCAM1, SPOCK3, EFCAB5, SLC12A2, KIF20B,
VAC14, OR14A16, RBAK, MIF4GD, MED24, EIF4E2, ZNF729, LRFN5, ZNF195, GRM1, C1QTNF9, FYB1, MARCHF1, CRACR2B, TSHR, ZCCHC7, CSGALNACT2, KCNH4, TTC6, SIN3A, NANS, ERC1, NCBP2, CCZ1, ITPRID2,
TDRD3, KCTD6, DCDC1, TPR, ARHGAP25, LSM14A, KEAP1, ZNF318, HYAL2, NLGN3, KIF13B, DPYSL4, ZNF740, IFNA4, ZER1, RASGRP2, NMNAT1, GRIN2A, PIK3R1, ARHGAP18, CD200R1, NUDC, BZW2, DOP1A, ABCA10,
CPT2, ZNF709, ASPA, GSTM3, AFDN, KMT2D, SYNPO2, GCN1, USP13, P2RY6, KCTD5, BTBD2, KATNA1, SLCO2B1, TMEM132B, SLC15A1, POT1, ECT2, MGRN1, EPS15L1, DDN, ELAVL3, BAZ2B, ARFGEF1, GPR27,
CNTN6, IDNK, AADACL3, TIGD2, APLF, C7, COL6A2, COL6A6, ART5, HCRT, BCORL1, STK4, CAPSL, EML3, HLCS, NINL, TUBGCP2, POMC, TMCO6, ARHGEF37, OSBP2, FEZ2, KDM2B, RABGEF1, ANO8,
DOCK9, GAB1, NIBAN1, MSLN, POFUT2, DDX20, SNX25, PLA2G7, NPY2R, ADAMTS5, CEMP1, RHOA, PAPOLA, FCN3, PIWIL3, CHIT1, TDRD12, SALL4, ADGRB1, MUM1, ZC3H11A, FZD7, MRPL39, INPP5A, MPG,
SUCLG2, ULK3, SLC20A2, IRF2BPL, FAM157A, TPM3, MROH7, INO80C, RHBDL1, MAPK8IP2, MINDY1, UBE2J2, ZNF236, MYOC, NSUN2, RNF152, PRAG1, TARBP2, EXOSC10, TRAPPC3L, CLEC16A, RXRB, CUBN, TCP10L3, RFTN1,
EML1, AHCTF1, GRIN2C, GSTZ1, XRN1, OPRK1, GARS1, ZNF638, KASH5, UBE2Q1, MYO9A, CRTC3, MBOAT7, TAX1BP1, TBC1D8, MTUS2, NAGS, KIAA1958, FA2H, TOGARAM1, DELE1, NDE1, TOP1MT, MAST1, RHOQ,
TOPORS, PLCL1, MCAM, ISL1, ARRDC3, IRF7, PCDHGA7, FAM181A, MYCBP2, CAGE1, RPL3L, RBPJL, RIPK4, EPHA2, POLR1B, PPT1, CNTN3, PIEZO2, GRIN2B, PAX8, CARMIL1, KCNJ10, ABCB6, YRDC, ACBD5,
FCGRT, PRR25, COPS4, MAPRE3, RGS5, GRAP, KIAA0319L, TMC7, PPP2R2C, MIB2, MBD3, UPF3A, ADORA3, OMG, PI15, CETP, ZMYND12, ELAC2, B3GNT1, SNRNP200, MYOZ2, ZBTB24, POLR3A, PROS1, TAOK3,
MAP3K7, CNST, S1PR1, LAD1, UHMK1, LHX5, SPAG1, RPL12, SLC25A47, CNKSR1, RUFY4, TMEM59L, ATG3, GALNT8, SUSD2, ASPH, KIF5A, C3AR1, MST1, IL2RG, FOXA2, WDR97, KRT25, TGM6, F8,
DEGS2, CACNA1C, CST7, STAU1, SPAG17, L3MBTL4, STAG2, CHD3, GOLGA8H, SUMF2, EFCAB6, DNM2, ASB5, MEST, YARS1, NAA40, ALOX5, PPP1R2, STON2, MTCL1, HNRNPDL, ETS2, RPS6KB2, DNAJC2, PLEKHM1,
GLB1, EGR4, ST6GALNAC6, SHLD2, VDR, MAP3K12, METTL27, NCSTN, DAB2, POU4F1, HNF4G, THSD1, RMDN3, ATG4D, CPT1B, GPR179, EPHA1, NUMA1, ZBTB41, CREM, SIPA1L1, CNOT1, CHTF18, TNS2, MED15,
KDM1B, COG7, RPS27, GYS1, ANGPT2, SYT10, ALOX12, OR10A4, FCRL1, HTR3C, ZBED2, GPR88, TCF7L2, ATG2A, GPR37, HERC2, PPIG, CAVIN1, ZNF331, SCNN1A, DPH2, PDS5B, PER2, CPSF1, PHF24,
PRR14L, ADAMTS20, PCDHA10, ABCC8, CDH12, MLH3, GDF2, SORBS1, HTR1B, CD37, AP3B1, NLRC5, KIF18A, GLOD4, LRFN4, MSX2, CHD4, PDE6A, TLN2, ANXA6, MEGF6, KCNH8, PCSK1, IRF6, SENP1,
SEMA3G, POLQ, TBC1D4, MAP7, THNSL2, PGD, HYOU1, SLC47A2, UNC13B, SLC39A6, UNC45B, ZNF142, UBE2D2, TRIO, ROBO1, VEZT, RBM23, SLC7A6, VILL, SGSM1, LGR6, ANKRD44, PIGN, SYCP2, PSAT1,
MAP2, APOA5, FUT7, FAM168B, ITGB1, ADAMTS17, HNRNPK, CEP350, FNDC9, PYCARD, SMYD2, PRG3, UNC93A, LCE4A, TACC1, ALOX12B, JOSD1, GEM, TDP1, GPR161, AGTR1, BLTP1, KIAA0513, ATF3, TMEM67,
DCAF11, RGS9, MPDZ, RACGAP1, DECR2, SARAF, EP400P1, THOC2, KRTAP4-5, SSC4D, CEP19, KRT13, ZNF221, ATP6V0D2, CAMKK2, PRDM10, TLE6, FSIP1, SH3RF2, TREM1, LRATD1, ZNF827, SERPIND1, EPHA3, SCYL1,
ARHGAP6, DAP3, PTPDC1, CYP4A11, BMP6, OR52H1, MRM3, HIPK3, INTS4, IFNA6, MTARC2, DNAJC5B, RAPGEF2, KRABD3, ZNF135, GIMAP8, MST1R, SEC63, FANCG, ACBD4, RARS2, NOP14, SEL1L, RET, XPR1,
GRM4, MTOR, DIS3L2, KDM4A, VIT, C2CD2, SBF1, CORO1B, TRPC4, MYH3, ADAMTS16, CIDEC, ENPP4, STX10, LUC7L2, GOLGA4, ACSM5, METTL2A, ORC1, STING1, SPRED2, GPR155, SHB, PIGO, MYB,
RPN2, FBXO38, IL23R, OR8I2, MUC2, UNC79, ZFAND4, TRIM72, PIGC, STK40, LMBR1, HSPBP1, NFKB1, DDX41, URB1, UGGT2, TMCC2, BRD7, ELL3, ENTPD8, OR52N5, PFAS, AKR1B10, ANAPC1, ZNF132,
RHOD, NFATC2, CHUK, BCL6, RELN, SYT16, PABIR1, TMEM165, ZZEF1, WDR70, CILK1, PLXNA3, CLN8, RPS5, USP32, ACVR1B, ZNF276, FLII, WDFY3, RNFT2, CYP4F3, NECTIN3, LPA, SFRP4, ARID3C,
RAB5A, DNAH14, KIAA0586, PSG8, DNAJC13, RPA3, CTSF, ADGRF5, TBX6, PCDHA5, RFX4, PROM2, OR2AJ1, CTH, CROT, LARGE2, PLCB1, FLJ45831, MAU2, CRISPLD2, ELFN2, FANCA, HSPBAP1, GNPAT, HLA-G,
PTPN14, TPRN, RASGRF1, ZNF211, JAG1, NR2F6, SPTB, CYP27C1, BHLHE23, NCOA6, CEBPG, NDUFV3, CEP63, SLC9A1, KYAT1, ENHO, MED1, RNPEPL1, DNAH6, COL11A2, MUCL3, COL27A1, ZNF629, BORCS8-MEF2B, TIMM22,
SIK1, CDKN2A, TCF20, PCDHB14, TMEM132D, LBP, NLRP3, TRIP6, PASK, SNX18, NCF2, P2RX1, LAMTOR5, CNDP1, HNRNPH1, SUSD5, BNC2, MINK1, FAM133B, FCHO2, TCOF1, ENC1, MATN2, RYR2, ZNF808,
MAP1A, MRPL1, CYP2A7, SYT15, USP4, BCL9L, SEMA7A, ZNF622, ALDOC, ZNF750, LINGO4, ADGRA1, ABCA12, TAS2R4, FAM43B, MUC6, FST, NEURL4, ACACB, GPANK1, DLAT, HSD17B10, TFDP1, SOX8, PPARA,
POMP, EML5, LZTS2, KIFC1, LYN, COPG2, FAM111B, IFIT2, IVD, EXOC6, STAG3, POLR3B, KLF4, CDH16, CD274, ASPHD1, RMND5A, LYSMD2, ZIM2, CDX4, CYP4F12, NEUROD2, KDM6B, OR5AP2, IKBIP,
CYB5R4, KLHL17, SUCLA2, HEATR5A, ZCCHC14, MMS19, ZNF776, SLC25A36, PRR22, HDX, ARHGAP8, ECD, CLEC10A, SLC22A20P, CSPP1, NPHP4, SCARA5, HABP4, LAMB1, SYT8, IRS2, BRCA2, NOL7, NUP210L, GATAD2B,
LYST, XRCC3, CCDC102B, CDHR1, GIT2, CTNND2, TIMELESS, NRP2, ANP32B, CPEB2, CCSER2, PCYOX1L, ZFP3, SNAI1, PLEKHM2, BPIFB6, SREK1IP1, BANK1, ADAMTS18, AFF3, NEFM, CYB5B, PRTG, PEX3, SFTPB,
APOB, AASDH, ATP1B3, SVEP1, SAMHD1, WDR6, HTR4, PKD1L3, SEC24D, ZSCAN5DP, IREB2, SCAP, COCH, ADAMTS14, VSX1, SLC5A5, PCM1, MDC1, MOSPD1, ZMIZ1, SPAG5, COL19A1, FNTA, NFAT5, ODF2,
TGFBR3, VRK1, TEX15, MEMO1P1, PLCH2, CACNA2D3, PPL, ZNF197, TIA1, WSCD1, TLK1, SLC1A6, FICD, EFEMP2, ITSN2, EIF4G2, STX3, PRAMEF20, ZNF628, SLC38A12, SEPTIN6, ATAD5, NUP153, ST6GALNAC4, OC90,
PEX5, ZFAND1, ZNF814, NYNRIN, WARS1, ERF, GLCCI1, QRICH1, ZNF549, MTCL2, OSBPL10, VPS53, GNL1, ZNF692, CTPS1, SEC23IP, WDR19, GHRH, IGSF1, GYG1, LMBRD1, LRRIQ3, ZNF175, RBL2, TXNDC11,
ZSCAN2, NPLOC4, ARHGAP24, CPNE2, MYH1, ERBB3, ADGRL4, TDRD1, POMT2, GABPB2, VCAN, DIDO1, ZNF506, PRR23C, RPUSD4, FIGLA, CTSB, SLC13A1, ATF6B, CLEC14A, ANTXR1, TOMM40, PPIL1, COL4A6, NAXE,
CDH26, CDH4, CEP135, NACA, OIT3, ZNF280D, TSC2, RASSF4, PSG1, RTTN, B4GALT1, PDE6C, TNFSF12-TNFSF13, FASTKD1, GPSM3, MAN2B1, RFX1, GPATCH8, TRPM1, TAF6L, ANTXR2, UNC5C, PDE4DIP, NECAB2, RHOXF2,
CYTH4, MRS2, ELMOD2, RNF133, CASD1, STON1-GTF2A1L, GABRR2, USP10, ZNF701, VPS8, ANKLE2, FAT3, SHANK2, LRRK2, KAT14, WDR5, KLHL1, CMAS, EPCAM, TRPC3, MTSS1, NSUN3, ACP2, STN1, SP8,
TRBV25OR9-2, PIK3R2, MYO10, PHB2, INSL6, SKIC2, CFAP97, ZNF687, ATP8B4, TLR1, CALCOCO1, PNKD, PDGFC, CDHR5, TCHH, ZDHHC14, INO80, ENDOV, PRKG1, PRORP, ADAM20, TCTN1, SLC4A4, MPZL3, COG1,
UGT2B17, DLGAP5, LSS, ANXA9, TNFRSF8, E2F7, PARP4, TMEM135, ANO1, GDPD2, CACNA1G, GLDC, GLRB, CCDC70, PDZRN3, COXFA4L2, CUL7, ASB13, SCMH1, LRRC4B, IL6R, DLG3, H4C5, SH2B3, PCDHB15,
ELF2, PCDHGA5, IMPA2, FBXO4, SKOR2, NOMO1, ZNF517, KIF1B, ADRM1, MYL7, LILRA2, LRFN1, NOBOX, USP16, NUP214, ARG2, LRRC37A2, C1S, CCDC127, TUBGCP6, PBRM1, STUB1, TRAPPC4, PLXNB2, KRT72,
CALHM2, MET, CCDC146, PAPLN, TM9SF1, FBXW12, NSD2, STAM, PPP4R1L, PCDH10, RBM34, IQSEC1, RNF111, IFNL3, SHANK1, CFAP57, ITGAD, BBS9, PISD, OSMR, CENPC, TFIP11, GJA8, PLEKHA6, ATF7IP,
QRICH2, EGFR, PRKD3, HMGN1, FCSK, CYP4F22, ALS2, KAT6A, FUT9, KAT6B, SND1, BRCA1, DIP2B, FTSJ1, SALL2, OTX2, STK33, PRSS55, FETUB, ZNF786, LILRA1, SLC41A3, ENG, PALM2AKAP2, GIT1,
P3H4, DMPK, RING1, LOXL3, COL4A1, NLRP13, ANKRD28, PRG2, ZMYM2, ZBTB49, PWP1, BHMT2, ARID1A, TRIM7, RELL2, AFF4, LCT, RBP7, LGALS2, PTPRG, NDST2, ZNF169, PPP1R16A, AOX1, DNAJB1,
FILIP1, B3GNT3, PPP1R9A, BASP1, PCDHB4, TET2, FOLH1, KNDC1, RNASEH2A, DENND1C, CDKAL1, CDC42BPB, ENPP6, RUBCN, LMO7, TERB1, ANKEF1, MARCKSL1, STARD9, NUP160, CAPN13, RAB3GAP1, BAG3, SECISBP2, DNMT3B,
PIP5K1A, PSD3, PTPRU, SLC7A1, RAVER1, LSM14B, NCOR2, EIF2B2, LDHD, TRIM2, STYK1, RHPN1, DOLPP1, SLC23A1, TRUB1, ZNF816, CLN5, FASTKD3, ACOX2, ADCY8, HEXIM1, HKDC1, PTGES3L-AARSD1, KLHL11, RAD51AP1,
SGCA, ARSJ, ASPRV1, ZKSCAN5, RIN3, ZNF528, HCFC1, CEP250, CELSR1, IFIT3, ZNF423, FAM161A, TMEM9B, KLHL7, PRMT2, DVL3, PTEN, PLCG1, ELOVL6, PHYHIP, OR51B6, PDCD6IP, HEATR1, OR6C2, KCNH3,
POTEE, GPC5, CHRM5, LEO1, MAP3K11, MOV10L1, HTR5A, TUT4, STEAP2, RERE, LRRC63, RASEF, AIRE, NECTIN4, ZFP28, MLLT6, SH3BP4, FITM2, LRBA, SPTBN5, CCDC154, RPLP2, TNPO2, BFSP1, CUL4B,
MLF2, ZNG1A, LGALS1, TOM1L2, CXCR5, ASIC2, RAPGEF1, ZNF468, SLC45A1, SLC5A8, TYR, GREB1, PSMD1, PSAP, CWH43, PPIL2, CRCP, MYNN, TANGO6, TROAP, ACY3, ABTB3, NEDD4, PARP12, ALDH1L2,
DYM, SPIN1, ATXN10, MAN2A1, ACKR5, SAXO6, LHX1, GART, NDFIP1, ZFAT, KCTD2, TNXB, COL5A1, SVIL, ARHGAP11A, SF3B3, NOLC1, MSRA, FAM178B, RNF19B, DSP, JMJD7, SMG6, FLCN, GPSM2,
MTIF3, HNMT, WDSUB1, GNL3, ANK2, RRP1B, CYP2A13, PDIK1L, COLEC10, NFYA, DRG2, FBXO31, CES2, PREX2, NLN, ABHD12B, MUC4, DIAPH3, DYNC2I1, CEP192, KRT20, CERK, ZNF500, PRDM2, ZBTB16,
MTX3, TBCD, PAX3, PRR5L, SPTBN2, KRTAP10-2, KMT5A, ARFGEF3, PMS2, PCDHA6, DPH1, CAPN9, ZNF24, KRT35, NCOA5, SLC22A14, KIF9, BRINP2, TRPM4, DOCK2, ADCK5, H1-5, ZFP69, RAB3IP, CLDN8,
ZNF148, FCER1G, OR2B11, CR1, ADCY6, CABP2, SOWAHA, DCST2, LENG8, BMPER, TNNC2, NOAZFP, PSENEN, NECAP2, CD300LF, MMP11, SLC17A3, NCR3LG1, SLC18A1, CTAGE1, IQCE, DCHS1, CEL, PSMD14, IHO1,
ZNF560, CRYBA1, TJP2, SHMT1, ZNF3, RSAD1, TNFAIP3, UNC119, CYLC1, ZSCAN12, CRELD2, NUP88, NHS, GRAMD4, CCDC88C, IFT140, COPS3, TMEM130, ILF2, CAMKMT, SIGIRR, ALG12, FGF6, FAM187A, EMID1,
FSTL5, PPP6R1, CDKL5, MINDY4, CNOT12, HAND2, KSR1, RHBDF1, RPL26, STS, CHRM3, MYH11, ANO10, CYP24A1, CSDE1, BRWD1, AVP, HSPA5, BARD1, TSPEAR, ZNF92, ZNF32, MAGEA6, PANK4, NT5C1A,
MRPL35, WBP4, MDN1, LRP5, MAST2, ENTPD1, ITIH3, DPH6, COL5A3, DYNLL1, MLXIPL, HHIP, THAP12, TRMU, CDC42EP1, DENND4C, MTG1, QSER1, LAMB2, RICTOR, CDK5R2, ZFP37, CYB561D2, ANGPTL2, GLYCTK,
XIRP1, UBASH3B, HMGXB3, HS6ST1, HSCB, SORD, SOX10, PWP2, KCNH6, EZH1, FOXRED2, FBXO41, TRAPPC12, OR5B2, DHDDS, CAPN1, SAT1, CLCN6, HYDIN, CCNI2, JAKMIP1, RPL11, OR12D3, RPL4, ABCA4,
NKIRAS1, TRIM38, PYDC1, XYLB, SELENBP1, KANSL3, ADRA2C, PDE1B, UBALD1, ZNF660, ELMOD3, TTC31, WDR72, CRELD1, ITGA1, ATG9A, ATL3, PREX1, TRIP13, MEI1, TACC2, TMEM156, CFAP46, EIF3A, KRT6B,
ZNF787, SECISBP2L, FAM131A, HCN4, CMTR2, KLF3, NOSIP, MAGI2, CD68, DENND1A, NUDT12, HPD, FASTKD4, MARS1, CES3, LRRC49, SLC36A3, DDR2, QTMAN, SPATA1, EPX, NR3C2, HOXC8, NAALADL2, PABPC5,
XRCC6, CNTN2, TPCN2, SFXN2, LAMA5, TRIM51, PEBP1, ITGB3, IBTK, STX11, DSG1, PLEKHH1, RABL6, PML, DCAF12L2, MB21D2, DENND1B, METTL22, GPR173, C5, PLA2G4E, USP38, SLC23A3, RALGAPA2, KIAA1671,
FAM131C, SPTAN1, MAGED1, PLIN4, ETV7, FRMPD3, ABCC12, ULK4, PI4KA, MR1, NMBR, MYH8, FAM161B, GSDMB, UPP2, INSRR, RIN1, SACS, ADAM32, TMEM106B, SLC6A4, INCENP, FBXO44, TRIM67, LUZP1,
FBN3, ZNF676, PPP1R3A, CNGA3, MGA, CTCF, IQGAP2, PHRF1, BNC1, GSTO2, ACTA1, PACS2, CDSN, AMOTL2, COL4A3, FNBP1, SLC28A2, ESR2, HEXB, HSPA12A, CYP2C8, SUSD1, UBE2O, ZNF281, PLEKHA5,
CDC50A, GBP1, CYP2A7P1, ANKRD36, CASP12, AGAP2, ASAP2, MYOF, ZNF681, PAX1, THSD7B, STK24, ARFGEF2, CCN3, ACAP2, LILRB1, GUCY2D, RNF141, CALM2, RBBP6, GCOM1, POP1, CCDC57, LYPD6B, MYO5A,
FMNL1, VSIG10L, ERGIC2, ITGA4, ARC, NWD1, HGF, MIPOL1, MYL5, MAP1LC3B2, TLN1, HSPH1, RBM15B, ATP6V1A, FMR1, FKBP5, BCAN, ZRANB2, GBGT1, CCR4, ABL1, BAIAP2, ACTR10, ELOA, BTBD10

Gene set: MFE-319
